Organism: Homo sapiens
Source: Harmonizome dataset HMDB Metabolites of Enzymes
Set type: metabolite
Association: protein-metabolite associations by manual literature curation
Measurement: association by literature curation

Genes (34):
APOA1, APOA4, APOA5, APOB, APOC3, APOE, CD36, CEL, CES1, CETP, CPT1A, CPT1B, CPT2, DGAT1, DGAT2, LIPA, LIPC, LIPE, LIPF, LIPG, LPL, MGLL, MOGAT1, MOGAT2, MOGAT3,
MTTP, P4HB, PLB1, PNLIP, PNLIPRP1, PNLIPRP2, PNPLA3, PNPLA4, SLC27A1

Gene list: TG(24:0/16:1(9Z)/18:3(9Z,12Z,15Z))
Link: http://www.hmdb.ca/metabolites/HMDB47214
